Cell type: Intermediate monocyte, Peripheral blood
Species: Homo sapiens
Database: CellMarker 2.0
Cell Ontology: CL:0002393
Papers: A method for identification and analysis of non-overlapping myeloid immunophenotypes in humans. PloS one 2015 (PMID 25799053) | CD4 + CD25 + LAG3 + T Cells With a Feature of Th17 Cells Associated With Systemic Lupus Erythematosus Disease Activity. Frontiers in immunology 2019 (PMID 31354747) | Single-Cell RNA Sequencing Analysis of the Immunometabolic Rewiring and Immunopathogenesis of Coronavirus Disease 2019. Frontiers in immunology 2021 (PMID 33936072)
Tissue: Peripheral blood
Condition: normal

Marker genes (10):
- CD14 (CD14 molecule): experiment (PMID 25799053, 31354747, 33936072)
- CD33 (CD33 molecule): experiment (PMID 25799053)
- CEACAM8 (CEA cell adhesion molecule 8): reported as CD66b; experiment (PMID 25799053)
- DR: experiment (PMID 31354747)
- FCGR3A (Fc gamma receptor IIIa): reported as CD16; experiment (PMID 25799053, 31354747, 33936072)
- FUT4 (fucosyltransferase 4): reported as CD15; experiment (PMID 25799053)
- HLA-DR: experiment (PMID 25799053)
- IL3RA (interleukin 3 receptor subunit alpha): reported as CD123; experiment (PMID 25799053)
- ITGAM (integrin subunit alpha M): experiment (PMID 25799053)
- ITGAX (integrin subunit alpha X): experiment (PMID 25799053)
